Organism: Homo sapiens
Source: Enrichr library lncHUB lncRNA Co-Expression
Set type: genes whose expression correlates most with the named gene across public RNA-seq samples
Resource: https://amp.pharm.mssm.edu/lnchub/

Genes (100):
A1BG A1CF ABCC6 ABCG8 ACOT12 ACSM5 ADH1A ADH4 ADH6 AFM AGXT AKR1D1 ALB AMBP AMDHD1 ANG ANGPTL3 APOA5 APOF APOH ARG1 ARID3C ASGR1 ASPDH C6
C8A C8B CFHR2 CPB2 CPN2 CYP2C8 CYP2C9 CYP4A22 CYP4F2 CYP8B1 DAO DPYS F11 F12 F13B F2 F7 F9 FTCD GCKR GLYCTK GYS2 HAAO HAO1 HGFAC
HPX HSD17B6 IL27 INHBC ITIH1 ITIH4 KLKB1 LEAP2 LPA MASP2 MAT1A MBL2 MIP MST1 OTC PGLYRP2 PIPOX PLG PLGLB1 PLGLB2 PON1 PON3 PROC PROZ PXMP2
RBP4 RDH16 RIDA SAA4 SARDH SERPINA10 SERPINA11 SERPINA4 SERPIND1 SERPINF2 SLC10A1 SLC13A5 SLC22A1 SLC25A47 SLC27A5 SLC2A2 SLC38A4 SLCO1B1 SPRYD4 TFR2 TTC36 TTPA UGT2B10 UPB1 UROC1

Set: FTCD-AS1
